Organism: Homo sapiens
Source: Enrichr library PhenGenI Association 2021
Set type: genes mapped to variants associated with a trait
Resource: https://www.ncbi.nlm.nih.gov/gap/phegeni

Genes (9):
ADCY9 ADGRL3 LINC01621 LOC102724058 NTRK2 PTPRD SCN1A STK33P1 ZNF385D

Set: Epilepsies, Partial
